GO term: oxygen binding
Species: Drosophila melanogaster
Database: Gene Ontology annotations
Description: Binding to oxygen (O2).
Identifier: GO:0019825
Parent terms: is a small molecule binding
Aspect: molecular function
Evidence codes: IBA biological aspect of ancestor; IDA direct assay; IEA electronic annotation; ISM sequence model

Genes annotated directly (4):
- glob1 (globin 1): enables, IDA PMID:12048208; IDA PMID:15298922; IEA; IBA; 2 more
- glob2 (globin 2): enables, IEA; ISM PMID:16420471
- glob3 (globin 3): enables, IEA; ISM PMID:16420471
- Gyc88E (Guanylyl cyclase at 88E): enables, IDA PMID:18044974
